microRNA set: Cone Dystrophy
Species: Homo sapiens
Database: miEAA, HMDD precursor

microRNAs (1):
- hsa-mir-211
